# chromaffin granule lumen

Organism: Sus scrofa
Source: Gene Ontology annotations
Aspect: cellular component
Evidence codes: IEA electronic annotation

The volume enclosed by the membrane of a chromaffin granule.

Genes annotated directly (2):
- DBH (dopamine beta-hydroxylase): located in, IEA
- PENK (proenkephalin): located in, IEA

Identifier: GO:0034466
Parent terms: is a secretory granule lumen; part of chromaffin granule
